Phenotype: abnormal erythroid progenitor cell morphology
Species: Mus musculus
Database: Mouse Genome Informatics, Mammalian Phenotype annotations of single-gene genotypes
Description: any structural anomaly of a progenitor cell committed to the erythroid lineage
Identifier: MP:0008801
Synonyms: abnormal erythroid stem cell morphology
Parent terms: is a abnormal bone marrow cell morphology/development; is a abnormal erythroid lineage cell morphology; is a abnormal hematopoietic precursor cell morphology
Child terms with annotated genes: increased erythroid progenitor cell number (47); decreased erythroid progenitor cell number (55)

Genes whose perturbation gives this phenotype (10):
- Gata1 (GATA binding protein 1): Gata1<tm2Sho>/Gata1<tm2Sho> PMID:11342429; Gata1<tm2Sho>/Y PMID:11342429
- Ikzf1 (IKAROS family zinc finger 1): Ikzf1<tm1Kge>/Ikzf1<tm1Kge> PMID:7923373
- Kit (Kit proto-oncogene receptor tyrosine kinase): Kit<tm2Ber>/Kit<tm3.1Bsm> PMID:19100679
- Nckap1l (NCK associated protein 1 like): Nckap1l<m1Iri>/Nckap1l<m1Iri> PMID:19015308
- Osmr (oncostatin M receptor): Osmr<tm1Mtan>/Osmr<tm1Mtan> PMID:12855584
- Rnh1 (ribonuclease/angiogenin inhibitor 1): Rnh1<tm1Rall>/Rnh1<tm1Rall> PMID:29408805
- Runx1 (runt related transcription factor 1): Runx1<tm2.1Gss>/Runx1<tm2.1Gss> PMID:23823022
- Sp3 (trans-acting transcription factor 3): Sp3<tm1Sus>/Sp3<+> PMID:17584888
- Tal1 (T cell acute lymphocytic leukemia 1): Tal1<tm1Por>/Tal1<tm1Por> PMID:18550854
- Tmcc2 (transmembrane and coiled-coil domains 2): Tmcc2<em1Tar>/Tmcc2<em1Tar> PMID:35563652

Further genes annotated to more specific terms (90):
Ahsp Ank1 Arhgap21 Arid3a Arid4a Asxl1 Atp4a Brd1 Cbfa2t3 Ccne1 Cd34 Cebpa Chd2 Dcc Dck Ddrgk1 Dhfr Dkc1 Dyrk3 Eif2ak2 Epo Epor Ercc1 Fbxo7 Fzr1
Gata2 Ggct Gt(ROSA)26Sor Hbb Hbb-b1 Ifnb1 Ifng Il10 Il13ra2 Il2rb Il6st Irf2bp2 Jak2 Jam3 Kat6a Klf13 Kmt2a Lcn2 Lhx2 Lif Lig1 Lrfn2 Ly6a Lyn Med30
Mir144 Mir451a Myb Myc Ncoa6 Ncor2 Nmnat3 Nprl2 Nr3c1 Oprm1 Picalm Pklr Pknox1 Prkab1 Ptpn2 Ptpn6 Rapgef2 Rcor1 Rps12 Sac3d1 Senp1 Sh2b3 Sin3b Slc20a1 Slc4a1
Smap1 Son Sp1 Spta1 Steap3 Tcim Tet2 Tfrc Tmod3 Tmpo Trp53 Ufl1 Vhl Xpo7 Zfpm1
